LINC00578
Homo sapiens, Enrichr library lncHUB lncRNA Co-Expression

Set type: genes whose expression correlates most with the named gene across public RNA-seq samples
Resource: https://amp.pharm.mssm.edu/lnchub/

Genes (100):
- ACTA2 (actin alpha 2, smooth muscle)
- ACTG2 (actin gamma 2, smooth muscle)
- ACTN1 (actinin alpha 1)
- ALDH1B1 (aldehyde dehydrogenase 1 family member B1)
- AOC3 (amine oxidase copper containing 3)
- ARHGAP10 (Rho GTPase activating protein 10)
- ASB2 (ankyrin repeat and SOCS box containing 2)
- ATL3 (atlastin GTPase 3)
- BAG2 (BAG cochaperone 2)
- C8orf88 (chromosome 8 open reading frame 88)
- CACNA1C (calcium voltage-gated channel subunit alpha1 C)
- CALD1 (caldesmon 1)
- CASQ2 (calsequestrin 2)
- CDC42EP3 (CDC42 effector protein 3)
- CFL2 (cofilin 2)
- CNN1 (calponin 1)
- CSRP1 (cysteine and glycine rich protein 1)
- DACT3 (dishevelled binding antagonist of beta catenin 3)
- DIXDC1 (DIX domain containing 1)
- DSTN (destrin, actin depolymerizing factor)
- EDNRA (endothelin receptor type A)
- EMILIN1 (elastin microfibril interfacer 1)
- EOGT (EGF domain specific O-linked N-acetylglucosamine transferase)
- FAM114A1 (family with sequence similarity 114 member A1)
- FBXL22 (F-box and leucine rich repeat protein 22)
- FBXO32 (F-box protein 32)
- FEM1B (fem-1 homolog B)
- FERMT2 (FERM domain containing kindlin 2)
- FGF7 (fibroblast growth factor 7)
- FILIP1 (filamin A interacting protein 1)
- FILIP1L (filamin A interacting protein 1 like)
- FLNA (filamin A)
- GPR21 (G protein-coupled receptor 21)
- GREM1 (gremlin 1, DAN family BMP antagonist)
- HMCN2 (hemicentin 2)
- ILK (integrin linked kinase)
- IRAG1 (inositol 1,4,5-triphosphate receptor associated 1)
- ITGA8 (integrin subunit alpha 8)
- ITGB1BP2 (integrin subunit beta 1 binding protein 2)
- JPH2 (junctophilin 2)
- KANK2 (KN motif and ankyrin repeat domains 2)
- KCNMB1 (potassium calcium-activated channel subfamily M regulatory beta subunit 1)
- LMOD1 (leiomodin 1)
- LPP (LIM domain containing preferred translocation partner in lipoma)
- LSM11 (LSM11, U7 small nuclear RNA associated)
- MAP3K20 (mitogen-activated protein kinase kinase kinase 20)
- MRGPRF (MAS related GPR family member F)
- MSRB3 (methionine sulfoxide reductase B3)
- MYH11 (myosin heavy chain 11)
- MYL9 (myosin light chain 9)
- MYLK (myosin light chain kinase)
- MYOCD (myocardin)
- NDE1 (nudE neurodevelopment protein 1)
- NEXN (nexilin F-actin binding protein)
- NIBAN1 (niban apoptosis regulator 1)
- PALLD (palladin, cytoskeletal associated protein)
- PARVA (parvin alpha)
- PCSK7 (proprotein convertase subtilisin/kexin type 7)
- PDE4D (phosphodiesterase 4D)
- PDLIM3 (PDZ and LIM domain 3)
- PDLIM7 (PDZ and LIM domain 7)
- PDZRN3 (PDZ domain containing ring finger 3)
- PGM5 (phosphoglucomutase 5)
- PLN (phospholamban)
- PLXNA4 (plexin A4)
- POPDC1 (popeye domain cAMP effector 1)
- POPDC2 (popeye domain cAMP effector 2)
- PPP1R12A (protein phosphatase 1 regulatory subunit 12A)
- PPP1R12B (protein phosphatase 1 regulatory subunit 12B)
- PPP1R14A (protein phosphatase 1 regulatory inhibitor subunit 14A)
- PRKG1 (protein kinase cGMP-dependent 1)
- PRUNE2 (prune homolog 2 with BCH domain)
- PTGES3L (prostaglandin E synthase 3 like)
- RAB23 (RAB23, member RAS oncogene family)
- RAB9B (RAB9B, member RAS oncogene family)
- RAP1A (RAP1A, member of RAS oncogene family)
- RASL12 (RAS like family 12)
- RASSF3 (Ras association domain family member 3)
- RPE65 (retinoid isomerohydrolase RPE65)
- RTL3 (retrotransposon Gag like 3)
- SEC23A (SEC23 homolog A, COPII component)
- SELENOM (selenoprotein M)
- SERTM2 (serine rich and transmembrane domain containing 2)
- SGCA (sarcoglycan alpha)
- SLC24A3 (solute carrier family 24 member 3)
- SLMAP (sarcolemma associated protein)
- SMTN (smoothelin)
- SPEG (striated muscle enriched protein kinase)
- SPOP (speckle type BTB/POZ protein)
- SVIL (supervillin)
- SYNC (syncoilin, intermediate filament protein)
- SYNM (synemin)
- SYNPO2 (synaptopodin 2)
- TAGLN (transgelin)
- TGFB1I1 (transforming growth factor beta 1 induced transcript 1)
- TPM1 (tropomyosin 1)
- TPM2 (tropomyosin 2)
- TRPC4 (transient receptor potential cation channel subfamily C member 4)
- TSPAN2 (tetraspanin 2)
- VCL (vinculin)
